Disease: retinitis pigmentosa 77
Species: Danio rerio
Database: Alliance of Genome Resources disease annotations
Description: A retinitis pigmentosa that has material basis in mutation in the REEP6 gene on chromosome 19p13.
Identifier: DOID:0080350
Synonyms: REEP6-RELATED CONDITION; REEP6-RELATED DISORDERS; RP77
Parent terms: is a autosomal recessive disease; is a retinitis pigmentosa
Evidence codes: IEA electronic annotation

Associated genes (1):
- reep6 (receptor accessory protein 6): implicated via orthology, IEA based on REEP6 (Hsa), Reep6 (Mmu)
